Organism: Caenorhabditis elegans
Source: Gene Ontology annotations
Aspect: biological process
Evidence codes: IBA biological aspect of ancestor; ISS sequence or structural similarity

Genes annotated directly (1):
- rrp-8 (Ribosomal RNA-processing protein 8): involved in, ISS; IBA

GO term: rDNA heterochromatin formation
The formation of heterochromatin at ribosomal DNA, characterized by the modified histone H3K9me3.
Identifier: GO:0000183
Synonyms: rDNA heterochromatin assembly
Parent terms: is a facultative heterochromatin formation; part of nucleolar chromatin organization
